PMC3276511 F2
Homo sapiens, Enrichr library PFOCR Pathways 2023

Study: PMC3276511
Set type: genes read from a pathway figure of a published paper
Resource: https://pfocr.wikipathways.org/

Genes (67):
- C5 (complement C5)
- CAT (catalase)
- CCL12
- CCL13 (C-C motif chemokine ligand 13)
- CCL15 (C-C motif chemokine ligand 15)
- CCL16 (C-C motif chemokine ligand 16)
- CCL17 (C-C motif chemokine ligand 17)
- CCL18 (C-C motif chemokine ligand 18)
- CCL2 (C-C motif chemokine ligand 2)
- CCL20 (C-C motif chemokine ligand 20)
- CCL21 (C-C motif chemokine ligand 21)
- CCL21A
- CCL21B
- CCL21D
- CCL22 (C-C motif chemokine ligand 22)
- CCL23 (C-C motif chemokine ligand 23)
- CCL27 (C-C motif chemokine ligand 27)
- CCL27B
- CCL28 (C-C motif chemokine ligand 28)
- CCL7 (C-C motif chemokine ligand 7)
- CCL8 (C-C motif chemokine ligand 8)
- CCR1 (C-C motif chemokine receptor 1)
- CCR10 (C-C motif chemokine receptor 10)
- CCR2 (C-C motif chemokine receptor 2)
- CCR3 (C-C motif chemokine receptor 3)
- CCR4 (C-C motif chemokine receptor 4)
- CCR6 (C-C motif chemokine receptor 6)
- CCR7 (C-C motif chemokine receptor 7)
- CCR8 (C-C motif chemokine receptor 8)
- CCR9 (C-C motif chemokine receptor 9)
- CD4 (CD4 molecule)
- CD44 (CD44 molecule (IN blood group))
- CKLF (chemokine like factor)
- CR1 (complement C3b/C4b receptor 1 (Knops blood group))
- CXCL13 (C-X-C motif chemokine ligand 13)
- CXCL16 (C-X-C motif chemokine ligand 16)
- DOCK2 (dedicator of cytokinesis 2)
- ENPP2 (ectonucleotide pyrophosphatase/phosphodiesterase 2)
- FGF2 (fibroblast growth factor 2)
- FYN (FYN proto-oncogene, Src family tyrosine kinase)
- GM10591
- GM13304
- GM13306
- HRAS (HRas proto-oncogene, GTPase)
- ITGB2 (integrin subunit beta 2)
- LCK (LCK proto-oncogene, Src family tyrosine kinase)
- LECT2 (leukocyte cell derived chemotaxin 2)
- MAPK1 (mitogen-activated protein kinase 1)
- MAPK14 (mitogen-activated protein kinase 14)
- NCAM1 (neural cell adhesion molecule 1)
- PF4 (platelet factor 4)
- PLAU (plasminogen activator, urokinase)
- PLAUR (plasminogen activator, urokinase receptor)
- PLD1 (phospholipase D1)
- PTAFR (platelet activating factor receptor)
- RAC1 (Rac family small GTPase 1)
- RALA (RAS like proto-oncogene A)
- RALBP1 (ralA binding protein 1)
- ROBO1 (roundabout guidance receptor 1)
- ROBO2 (roundabout guidance receptor 2)
- ROBO3 (roundabout guidance receptor 3)
- RUNX1 (RUNX family transcription factor 1)
- SAA2 (serum amyloid A2)
- SLIT2 (slit guidance ligand 2)
- SYK (spleen associated tyrosine kinase)
- TCN1 (transcobalamin 1)
- XCL2 (X-C motif chemokine ligand 2)
